# fluoride channel activity

Organism: Gallus gallus
Source: Gene Ontology annotations
Aspect: molecular function
Evidence codes: IEA electronic annotation

Enables the energy-independent facilitated diffusion of a fluoride ion through a transmembrane aqueous pore or channel.

Genes annotated directly (1):
- MFSD8 (major facilitator superfamily domain containing 8): enables, IEA

Identifier: GO:0062054
Parent terms: is a monoatomic anion channel activity; is a fluoride transmembrane transporter activity
